# PMC4153546-pone.0102466.s004.xlsx-Sheet1-Up Regulated

Organism: Homo sapiens
Source: Enrichr library Rummagene signatures
Set type: gene sets mined from supplementary tables of open-access papers
Resource: https://rummagene.com/

Labelled up (443):
ABL1, ABL2, ACVR1, ACVR1B, ACVR1C, ACVR2A, ACVR2B, ACVRL1, ADCK1, AKT1, AKT2, AKT3, ALK, AMHR2, ARAF, ATM, ATR, AURKA, AURKB, AURKC, AXL, BCKDK, BCR, BLK, BMP2K,
BMPR1A, BMPR1B, BMPR2, BMX, BRAF, BRD2, BRD3, BRD4, BRDT, BRSK1, BRSK2, BTK, BUB1, BUB1B, BUB1B-PAK6, C8orf44-SGK3, CAMK1, CAMK1D, CAMK1G, CAMK2A, CAMK2B, CAMK2D, CAMK2G, CAMK4, CAMKK1,
CAMKK2, CAMKV, CASK, CDC42BPA, CDC42BPG, CDC7, CDK10, CDK12, CDK13, CDK14, CDK16, CDK17, CDK18, CDK19, CDK2, CDK20, CDK3, CDK4, CDK5, CDK6, CDK7, CDK8, CDK9, CDKL1, CDKL2,
CHEK1, CHEK2, CHUK, CILK1, CIT, CLK1, CLK2, CLK3, CLK4, COQ8A, CSF1R, CSK, CSNK1A1, CSNK1D, CSNK1E, CSNK1G1, CSNK1G2, CSNK1G3, CSNK2A1, CSNK2A2, CSNK2A3, DAPK1, DAPK2, DAPK3, DDR1,
DDR2, DMPK, DYRK1A, DYRK1B, DYRK2, DYRK3, EEF2K, EGFR, EIF2AK1, EIF2AK2, EIF2AK3, EIF2AK4, EPHA1, EPHA2, EPHA3, EPHA4, EPHA5, EPHA6, EPHA7, EPHA8, EPHB1, EPHB2, EPHB3, EPHB4, EPHB6,
ERBB2, ERBB3, ERBB4, ERN1, FASTK, FER, FES, FGFR1, FGFR2, FGFR3, FGFR4, FGR, FLT1, FLT3, FLT4, FPGT-TNNI3K, FRK, FYN, GAK, GRK1, GRK2, GRK3, GRK4, GRK5, GRK6,
GSK3A, GSK3B, GUCY2C, GUCY2D, GUCY2F, HCK, HIPK1, HIPK2, HIPK3, HSPB8, HUNK, IGF1R, IKBKB, IKBKE, ILK, INSR, INSRR, IRAK1, IRAK2, IRAK3, IRAK4, ITK, JAK1, JAK2, JAK3,
KALRN, KDR, KIT, KSR1, KSR2, LATS1, LATS2, LCK, LIMK1, LIMK2, LMTK2, LMTK3, LTK, LYN, MAP2K1, MAP2K2, MAP2K3, MAP2K4, MAP2K5, MAP2K6, MAP2K7, MAP3K1, MAP3K10, MAP3K11, MAP3K12,
MAP3K13, MAP3K14, MAP3K2, MAP3K20, MAP3K3, MAP3K4, MAP3K5, MAP3K6, MAP3K7, MAP3K8, MAP3K9, MAP4K1, MAP4K2, MAP4K3, MAP4K4, MAP4K5, MAPK1, MAPK10, MAPK11, MAPK12, MAPK13, MAPK14, MAPK15, MAPK3, MAPK4,
MAPK6, MAPK7, MAPK8, MAPK9, MAPKAPK2, MAPKAPK3, MAPKAPK5, MARK1, MARK2, MARK3, MARK4, MAST1, MAST2, MAST3, MATK, MELK, MERTK, MET, MINK1, MKNK1, MKNK2, MLKL, MOS, MST1R, MTOR,
MUSK, MYLK, MYLK2, MYO3A, NEK1, NEK11, NEK2, NEK3, NEK4, NEK6, NEK7, NEK8, NEK9, NLK, NPR1, NPR2, NRBP1, NRK, NTRK1, NTRK2, NTRK3, NUAK1, NUAK2, OBSCN, OXSR1,
PAK1, PAK2, PAK3, PAK4, PAK5, PAK6, PASK, PBK, PDGFRA, PDGFRB, PDIK1L, PDK1, PDK2, PDK3, PDK4, PDPK1, PDPK2P, PHKG1, PHKG2, PIK3R4, PIM1, PIM2, PIM3, PINK1, PKMYT1,
PKN1, PKN2, PKN3, PLK1, PLK2, PLK3, PLK4, PRKAA1, PRKAA2, PRKACA, PRKACB, PRKCA, PRKCB, PRKCD, PRKCE, PRKCG, PRKCH, PRKCI, PRKCQ, PRKCZ, PRKD1, PRKD2, PRKD3, PRKDC, PRKG1,
PRKG2, PRKX, PRKY, PRP4K, PSKH1, PTK2, PTK2B, PTK6, PTK7, RAF1, RET, RIOK1, RIPK1, RIPK2, RIPK3, RIPK4, RNASEL, ROCK1, ROCK2, ROR1, ROR2, ROS1, RPS6KA1, RPS6KA2, RPS6KA3,
RPS6KA4, RPS6KA5, RPS6KA6, RPS6KB1, RPS6KB2, RPS6KC1, RYK, SCYL1, SCYL2, SCYL3, SGK1, SGK2, SGK3, SIK2, SLK, SMG1, SNRK, SRC, SRMS, SRPK1, SRPK2, SRPK3, STK10, STK11, STK16,
STK17B, STK24, STK25, STK3, STK35, STK36, STK38, STK38L, STK39, STK4, STK40, STRADA, STRADB, SYK, TAF1, TAF1L, TAOK1, TAOK2, TAOK3, TBK1, TEC, TEK, TESK1, TESK2, TGFBR1,
TGFBR2, TIE1, TLK1, TLK2, TNIK, TNK1, TNK2, TNNI3K, TP53RK, TPTEP2-CSNK1E, TRIB1, TRIB2, TRIB3, TRIM24, TRIM28, TRIM33, TRIO, TRPM7, TRRAP, TSSK1A, TSSK1B, TSSK2, TSSK3, TSSK4, TTBK1,
TTK, TTN, TXK, TYK2, TYRO3, UHMK1, ULK1, ULK2, ULK4, VRK1, WEE1, WHR1, WNK1, WNK2, WNK3, WNK4, YES1, ZAP70

Study: PMC4153546
